# outer CP in granular insular cortex

Organism: Homo sapiens
Source: Harmonizome dataset Allen Brain Atlas Prenatal Human Brain Tissue Gene Expression Profiles
Set type: tissue
Association: gene-tissue associations by differential expression of gene across tissues
Measurement: gene expression by microarray

High expression (627):
MUL1, L3MBTL3, ZDHHC2, OR52H1, NSUN6, TRIM77, IRS1, SHISA2, OR1F1, MIR600HG, LGALS8, SYBU, EIF1B, UGT2A1, OR5T3, FRMPD4, KIF16B, SMR3A, ZBTB34, DAAM2, PIK3IP1, HEATR5B, PRAMEF12, LINC01011, LOC401131,
DTX4, LOC389705, SERPINB13, SERPINE3, RBM24, C3orf22, SOWAHC, PRPS2, XYLT1, ZNF214, AGFG1, KCNH5, TARS3, MBD1, FABP7, C1orf115, FLJ20518, FERMT2, SMPDL3A, STC2, ZNF81, SMARCA2, FJX1, TSC1, TIGD7,
ZBED4, ANKMY2, SOS1, BRPF3, STXBP5, ADAMTS9, KLHL14, CCBE1, RASGEF1C, BCL6, ZNF418, TPRX1, SLC22A12, SDK1, LILRA4, CDAN1, HRH4, ZNF689, GNAI1, MEPE, CDH16, LOC126170, MICAL3, ARMCX2, ARL15,
ZNF697, KRTAP5-4, NDUFAF2, FRZB, PTPN2, SPATA2, ZNF706, DENR, SYNE1, SEC61A2, NUDCD1, MC5R, SEH1L, OR1F2P, AADACL3, FLJ32154, ADAMTS20, ZNF623, TTLL8, ITPR1, GLIS3-AS1, KRTAP5-7, NPNT, DAAM1, PLA2G12B,
JMJD7-PLA2G4B, PTPRK, RAB40B, HIVEP3, KLHL4, LINC00294, HHIPL1, KIAA0753, ARPC3P3, POF1B, RNASE13, NKAIN2, TSTD2, TDRD6, KYNU, TAFA1, LOC93622, ZNF2, ZFP69, CEP162, FNDC11, RASGRF2, SLC44A5, RSPO2, GVINP1,
MCHR2, CELA3A, RHOU, LOC731157, SLC19A4P, MED31, SETX, OTOR, OR4F3, OR5C1, RAP1GAP2, PNPLA7, HIVEP2, MATCAP2, RTBDN, LOC402644, DPY19L2P4, CTRL, MS4A2, TNFRSF25, INS, AKNAD1, RCC1, CCDC166, DDX20,
IFITM5, COX8C, ZNF317, TMPRSS11E, RASA3, ACAT2, PCSK2, CTDSPL, LINC00334, LACC1, TNNI3K, SPRED2, PLD6, ZNF77, CYP4F12, MYT1L, FAM219B, LINC02873, ERCC6L2-AS1, PIK3CG, LOC342541, RGS20, LEUTX, PPIAP31, LONRF1,
CLIP4, MAN1C1, ZNF703, MDGA1, TOMM6, DSEL, BLMH, UTP6, NUDT10, BBS12, SLC25A52, PCYOX1L, EXOSC10, OSBP, CSF1, MTA1, IL5, TDRD7, MPP4, POTED, LOC131055, DCLK3, PEX1, PTK2B, MTMR9LP,
OR10H3, IL26, FIP1L1, CCDC158, GSDME, ADGRL2, FRG2, CACNA1A, FCAMR, ACLY, PPIA, BRAF, PLA2G2C, TRAF5, NUP42, ZNF587, NUDT4, ASB11, OR10A5, RAP2B, DNAJC2, C4orf36, CCT5, KLRK1, IL15,
MUC17, PLEKHH1, PRDX3, C6orf15, FAR2P1, LOC727983, PLA2G10, HPF1, PRR22, NHSL1, POMP, C3orf80, UXS1, SLC6A18, OR8D4, LEO1, KRTAP2-1, ADAT2, LY6G5C, SUCLA2, HECTD3, RBM44, THBS1, ACTN2, NPC1L1,
RRM2B, VTA1, ZNF548, C1orf185, CSN1S1, OR5AC2, HMX1, RNF166, LOC100128775, ACTN3, LOC729313, TCEANC, CXCR3, EIF4ENIF1, RNF113A, GRP, LTB4R, C1orf210, NUTM1, AMIGO2, LOXHD1, TRIM65, LGI4, KPLCE, XKR7,
FAM241A, CEP135, PARD6G, LINC00545, UPF2, SETDB1, BCAP29, MTARC1, PARG, ASB16, PRKACB, DOK5, LOC643997, USP46, LOC388248, SLC25A51P1, SIRT4, DCHS2, OR8U9, MBLAC2, CC2D1B, USH2A, SLC22A13, SMIM11, SNW1,
LOC494141, GRB7, LETR1, LINC01205, EXOC1, ST7-OT3, CYP2E1, OR5M8, SNTN, FKBP1A, GLOD4, MSL3, BCL9, ZC3H12D, ARHGAP33, CTTNBP2NL, DMRT1, ALKBH2, ZNF57, GFI1B, MFF, HMGCR, PARP10, ARL4A, DYNC1I1,
SS18L2, FN3KRP, LIPH, KDM2B, RAB11FIP3, LINC01144, OR2G6, SRRD, MAFG-AS1, H1-6, KRTAP12-4, PTPN13, DHX36, LY9, CLCN6, LCE1B, LGSN, OR10Q1, PWP1, NOMO2, CACNG5, HOXA7, FAM47C, GUCY2C, SPRY1,
GPHN, DHCR24, NBPF7P, SQLE, C11orf71, NEIL1, OSBPL7, LRIT1, ANKRD18DP, COG5, PPIAP26, MMP17, ZNF195, SYT4, FHIP1A, C3orf62, TERT, FBXL8, ZC3H14, CUL1, ECH1, ADGRD2, TBK1, SEPTIN7P9, ZNF23,
TFDP1, LINC01096, TCP10L, L1CAM, VWA5B2, MARK1, LDLRAD4, TRAF6, HSPC081, ANKRD40, AGO4, PPIEL, CDSN, CEACAM19, CCDC28B, TRPV3, SC5D, TGIF2LY, EBP, GHRHR, NME8, DROSHA, COPG2, UBE2G1, LOC200726,
PTPRO, HHIPL2, CYP2R1, MYCN, RBPJL, EMID1, PKP1, DYDC2, NFIL3, SPATA31E1, NOL4, LOC100128364, GPRIN1, PDCD1, GPR37L1, CXCL17, ADA2, DOCK9, USP17L25, OR5D16, PFKFB3, OR8G1, PLXNA4, KRT74, ARHGAP15,
BID, RFXAP, SMAD2, NUTM2F, SLC4A1AP, OR5M3, OR51T1, LY6G6C, TDRKH, TRAM1L1, RNF113B, EIF2AK3, NME1, MPP3, CANX, SCFD2, VTCN1, MACROD1, RNF38, OR56B1, HID1, MEF2D, LINC00668, GAFA1, LINC00315,
LEP, STATH, SCGB1A1, TSEN2, LPAR2, ZNF814, KLHL25, CFAP46, HERC2, GLYCTK, DNM1P46, ZNF705A, LOC644422, KCTD7, CRYBB3, ZNF365, SIN3B, INHBA, SLC25A31, ABCA8, PANX3, CYTIP, CD96, MTIF2, SPMIP9,
F11, RMND5A, MIPEP, TAPT1, ST6GAL2, GTPBP4, FDFT1, LOC728327, RBM6, SH2D4B, C17orf100, C1orf21, CNTN4, TUBAL3, TBC1D30, ADAD1, HCP5B, NLGN3, LIMCH1, DCAF4L2, TAS2R14, KLHL8, UTP18, SNORD14E, MMEL1,
RPS6KA2, POM121L8P, TPK1, SLC1A7, TSPO, MAJIN, PIM2, SGPP1, VPS13C, GRK1, ZNF37BP, MAB21L4, NUDT11, EFL1, EIF2S2, OR52N2, SLC27A3, AIMP2, HRC, FAAP24, PHLPP2, CCT6A, TAL2, LINC00471, ARPC3,
ZC3H4, EEF1E1, ADAMTSL3, MIEF2, TEDC2, PAH, DEFB130A, SETMAR, TBCCD1, ZFTA, PCDHGC4, IDH3B, ZNF846, CFDP1, NYAP1, TUBA3E, SNORD22, MTOR, SLTM, CNPPD1, FAM157A, ENOX1, MAGEB18, MATN4, GPR19,
NFAM1, N4BP1, GRAP2, ACSM6, HDGFL1, OR52A1, PNPLA3, MACROD2, NAPB, DUX4L3, NGDN, MYADML, GPSM1, SRR, LINC01002, C11orf21, CCDC86, LRRC3, CHRM1, DGKI, BRD4, ZP3, RPAIN, ACOXL, CRMA,
FLG, SNX7, PASK, TPRG1, CD300LB, LEKR1, SEC61G, UNC5C, FAM131B, SLITRK5, MAN2B2, UFD1, PSMA5, LOC90784, SLC11A2, DNTTIP2, IWS1, HTATSF1, JMJD1C-AS1, SH3GL3, TSLIG3B, ZPR1, SCD, BRD8, SPATA7,
RUVBL1, OPRK1, ASMTL-AS1, LOC439951, MMAA, SRF, GCC2, PITPNM2, MLX, ADGRG2, LINC01098, CETN2, LAYN, LIPE, HCN1, FBXL19-AS1, DNAL1, ADAMDEC1, PCDHB17P, RORB, KRTAP17-1, LOC440180, SMNDC1, GRB14, PARP2,
ETF1, THADA

Low expression (425):
PRKG1, C1QA, CARF, SEMA6A, OIP5, LAPTM4B, PARVB, ADAP2, ABCD4, JUN, TMTC3, HPCA, LST1, GOLGA8EP, SH3RF1, DRC10, C1QTNF2, KANSL1-AS1, TSHZ1, LAPTM5, SPP1, RCSD1, PRKD2, PABPC4L, ADGRG1,
TIPE2, STK26, PXK, WLS, TERF1, GINM1, TMEM109, ACER3, SERPINF1, WDR41, PTAR1, CDR1, RWDD1, C1QB, C14orf132, C3, ASAP3, ITGB2, INPP5D, CMTM6, ERBIN, ANKRD9, AP5S1, ZMAT3, FYB1,
DDIT4, CSF1R, RPS6KA1, CCDC91, IPO9, FOLR2, SERTAD1, DHFR, PPCDC, KIF1B, ANAPC16, SNTB2, NKD2, SLC26A2, RLN1, FCGR1BP, ADGRL4, TLE2, SCPEP1, AJUBA, FAM162B, TREM2, NBPF8, H3-5, LOC729305,
EPB41L4A, PDZRN4, FBXO8, TMT1A, TNFRSF1A, BTBD7, FIBIN, LAT2, LCP1, TMEM91, ZNF227, THSD4, TESC, AIF1, CAB39L, MERTK, P2RX7, CNTLN, LINC00260, WWC3, LYN, PYCARD, OPLAH, ENTPD4, SILC1,
DOCK1, GPR108, RRAS, DHRS9, TIMP1, CYBB, WWC2, PRPS1, SUMF2, CFAP298, TST, STK38L, C3AR1, ACOT13, HACD3, GDE1, RADX, ANK1, C1orf53, ARL8B, PLIN3, C2, ITGB4, FLJ13224, PURA,
SESN3, RAPGEF6, BARX1, LRIG1, RNASET2, IRF2BP2, HAVCR2, LEPROT, RNASE6, ARHGEF40, TMEM201, RNA28S5, TNFAIP3, CENPK, NPTX2, STAT6, ACBD5, IRAG1, CCND1, PLXDC2, BPGM, CTNNA3, ALDH9A1, AKAP12, LPCAT2,
HRK, FCGR1A, SLC2A4RG, DMD, VANGL1, AMPD3, MNDA, TMEM141, LYPD1, TGIF2, KIAA1671, HLA-DRA, NBPF11, SEMA5A, SENP2, SFXN1, OGFOD2, RGS3, RGS10, ZCCHC24, GDF6, CREB3L2, JAG1, SDE2, LOC392264,
ZDHHC22, PPP1R14A, NBPF10, PECAM1, CLDN5, FANCI, CST3, TSPAN9, NDE1, AAMDC, KRR1, DGCR6, PTN, CGNL1, LOC646127, EML4, OR7E36P, SEPTIN7, MYO1F, UTRN, MT1X, NDRG2, PLEKHG1, PCGF5, PEX19,
DGCR6L, SPATA13, TTYH1, POLR3B, VSIG4, TMEM182, APOE, ZNF219, IRAK4, LRR1, PPP4R4, PIAS2, C6orf62, CD68, LAMC2, ICAM3, EPHB3, NAPEPLD, CFAP210, PPP1R3G, VAV1, FAM162A, HLA-E, OVCH2, HPGDS,
CD74, TULP2, LOC148430, CD300A, NUF2, RHBDF2, CYBA, UBE2D4, TANGO6, PLEKHH3, CHST9, S100A11, PDE8B, PCBP3, RGS16, HCLS1, PAQR8, SH3BP4, RHBDL3, FCGR3A, CX3CR1, PEG3, PSMB8, SLC25A10, MICA,
SMARCD2, KAT2B, ATP6V1E2, CRYBB1, EFNA1, CMTM3, SLC6A9, CD99, GALNT9, HAPLN1, AKAP19, DHRS2, RDH10, GBP7, ZFP36L2, CMTM7, SOCS1, PHYHIPL, GOLIM4, NUPR1, DNAJC3, WSCD1, STAP2, GMPR, FAM3A,
TSPAN15, OR7E156P, HERC2P4, UBTD1, ZNF521, SLC67A2, JCAD, PYGL, ATXN3, TBL1X, ARHGAP45, NBPF3, BST2, RAB22A, MRPS18A, UFSP2, ITM2A, TRIB2, PLOD1, NINJ1, ADAM17, PALLD, LMO2, TRERF1, RIPOR2,
NPC2, EFHD2, INAVA, SFMBT1, P2RY13, FNDC5, RRBP1, RGN, ASPDH, SPARC, SMIM3, QTRT2, FLI1, IMPA2, ZC3HAV1, ZEB1, TGIF1, CKMT2, CREBL2, NMNAT1, CEBPD, RTKN, SVIP, PPP1R1C, NIPAL3,
BHLHE41, KLHL5, AGFG2, SSPN, OR6V1, AXL, STARD13, TUSC1, CREM, NCK1, PDGFRB, TLR7, NMI, SAMD4B, LIMS1, TNIP2, PSKH1, LRRC25, TDRD12, IL6R, EMP2, STX16, CCR1, ATPAF2, P2RY12,
PAM, SCIN, HIF1AN, CCDC3, CHD7, CLDND1, GSDMD, LAMC3, RPL8, SUCNR1, MT1L, DHRS3, MANEA, ALOX5AP, RXRA, ATF3, TMTC4, PM20D2, FBXL13, ZNF490, APOL4, KDSR, HMGN2, LRTOMT, CENPM,
ITGAV, DDX60L, NFE2L1, ALDH16A1, APBB1IP, EGLN3, H3-3B, VEGFA, NEDD4, PHF19, PYGO1, RPS2P32, NDST4, APOL6, EIF2AK2, OXR1, AKIRIN1, TYMS, PGM3, CEP97, TMEM238, LURAP1, LGALS1, SYNE3, ITGB5,
SPTLC3, ADAMTS5, MT1G, GRM8, SLCO2A1, HSPA2, CTSH, SLC15A3, OR7G1, TRADD, WDFY3-AS2, DOCK8, TMEM132E, OLFML3, TYROBP, RNF13, NECAP2, UBR7, IL3RA, PTAFR, EMB, TRIP6, UBR1, SNHG10, ADD3
